Disease: Hermansky-Pudlak syndrome 10
Species: Mus musculus
Database: Alliance of Genome Resources disease annotations
Description: A Hermansky-Pudlak syndrome characterized by infantile onset of immunodeficiency, oculocutaneous albinism, and severe neurologic impairment, including severely delayed global development and intractable seizures that has material basis in homozygous mutation in the AP3D1 gene on chromosome 19p13.
Identifier: DOID:0061300
Synonyms: AP3D1-RELATED CONDITION; HPS10
Parent terms: is a Hermansky-Pudlak syndrome
Evidence codes: IEA electronic annotation

Associated genes (1):
- Ap3d1 (adaptor-related protein complex 3, delta 1 subunit): implicated via orthology, IEA based on AP3D1 (Hsa)
